Organism: Mus musculus
Source: Gene Ontology annotations
Aspect: biological process
Evidence codes: IDA direct assay; IEA electronic annotation; IGI genetic interaction; IMP mutant phenotype; ISO sequence orthology

Genes annotated directly (15):
- Afap1l2 (actin filament associated protein 1-like 2): involved in, IEA; ISO
- Capn2 (calpain 2): involved in, ISO; IEA
- Card9 (caspase recruitment domain family, member 9): acts upstream of or within, IMP PMID:16862125
- Cd300ld (CD300 molecule like family member d): acts upstream of or within, IDA (regulates interleukin-6 production) PMID:17543387
- Cd47 (CD47 antigen (Rh-related antigen, integrin-associated signal transducer)): involved in, ISO
- Cebpb (CCAAT/enhancer binding protein beta): acts upstream of or within, IDA PMID:11976687
- Il17f (interleukin 17F): involved in, IEA; ISO
- Mapkapk2 (MAP kinase-activated protein kinase 2): involved in, IMP PMID:10559880
- Met (met proto-oncogene, receptor tyrosine kinase): acts upstream of or within, IMP PMID:21072211
- Myd88 (myeloid differentiation primary response gene 88): acts upstream of or within, IMP PMID:25084278
- Sirpa (signal-regulatory protein alpha): involved in, ISO; IEA
- Sirpb1a (signal-regulatory protein beta 1A): involved in, IEA
- Sirpb1b (signal-regulatory protein beta 1B): involved in, IEA
- Sirpb1c (signal-regulatory protein beta 1C): involved in, IEA
- Trem2 (triggering receptor expressed on myeloid cells 2): involved in, IGI with ComplexPortal:CPX-1120 (occurs in microglial cell; has input Il6) PMID:29518356

Shown not to apply (1):
- Tnfsf18 (tumor necrosis factor (ligand) superfamily, member 18): involved in, IMP PMID:24107315

Further genes annotated to more specific terms (161):
1810019D21Rik Adcyap1 Adora2b Ager Aif1 Akirin2 App Aqp4 Arhgef2 Arid5a Arrb1 Arrb2 Bank1 Bpi Bsg Btk C1qtnf3 C1qtnf4 C5ar2 Ccn1 Ccr5 Cd200 Cd200r1 Cd24a Cd36
Cd74 Cd84 Chrna7 Clec7a Crhr2 Csk Cyba Defb25 Dhx35 Dhx9 Elf4 Ereg F2r F2rl1 Fcer1g Flt3 Foxj1 Foxp3 Gas6 Gba1 Ghrl Ghsr Grk2 Havcr2 Hgf
Hmgb1 Hspd1 Hyal2 Ifih1 Ifng Ighe Il10 Il16 Il17a Il17d Il17ra Il17rc Il1a Il1b Il1rap Il1rl2 Il27ra Il33 Il36a Il36b Il36g Il36rn Il6 Il6ra Inava
Inpp5d Irak3 Isl1 Klf2 Laptm5 Lbp Lep Lgals9 Lilra5 Lpl Mapk13 Mavs Mbp Muc16 Nckap1l Nlrc3 Nlrp10 Nlrp12 Nlrx1 Nmb Nmbr Nod1 Nod2 Nos2 Nr1h4
Nucleolin P2rx7 Plcg2 Pou2af1 Pou2f2 Prg4 Ptafr Pten Ptger2 Ptger4 Ptpn22 Ptpn6 Pycard Rab7b Rabgef1 Rela Rigi Ripk2 Scimp Selenok Selenos Setd4 Slamf1 Socs5 Sphk2
Spon2 Stat3 Syk Syt11 Tbc1d23 Tgfb1 Ticam1 Ticam2 Tirap Tlr1 Tlr2 Tlr3 Tlr4 Tlr6 Tlr7 Tlr8 Tlr9 Tnf Tnfaip3 Tnfrsf1a Tnfsf4 Tnfsf9 Traf6 Trim30a Trpv4
Tslp Tut4 Twist1 Tyrobp Ucn Unc93b1 Vegfd Wnt5a Xbp1 Zbtb20 Zc3h12a

GO term: regulation of interleukin-6 production
Any process that modulates the frequency, rate, or extent of interleukin-6 production.
Identifier: GO:0032675
Synonyms: regulation of IL-6 production
Parent terms: is a regulation of cytokine production
Regulates: regulates interleukin-6 production
Child terms with annotated genes: negative regulation of interleukin-6 production (54); positive regulation of interleukin-6 production (114)
